Organism: Mus musculus
Source: MSigDB 2026.2.Mm, Mammalian Phenotype Ontology

Members (5):
Cntfr, Hoxb1, Phox2b, Ntrk2, Hoxa1

Gene list: MP_SMALL_FACIAL_MOTOR_NUCLEUS
reduced size of the group of motor neurons residing in the pons that innervate the muscles of facial expression
Exact source: MP:0000910
